Organism: Homo sapiens
Source: ChEA3 tissue library, skin
Content: genes co-expressed with the factor in samples of this tissue

Co-expressed genes (300):
SCIMP, HAMP, C5AR2, ZNF713, ZNF556, ZNF383, FRRS1L, TSLIG3C, NPFFR1, ABHD1, CA5A, MRPS17P1, ZNF382, FCAR, RP11-307A17.2, SAG, RP11-586D19.1, CEACAM22P, SPIB, TCF23, ADGRD2, MEFV, MORN3, AC016712.1, IZUMO2,
SLC26A8, ACBD7, CTD-2521M24.4, ZBTB8B, ASB18, TMEM213, ATP1A4, TMEM266, AC110926.4, CYP1A2, PSPN, NLRP12, NIBAN3, CTC-281F24.3, TPTE2P2, CTRC, AP4S1, ZNF554, RP11-286N22.8, SVOP, TRIM73, DACT3, CATSPERG, NCMAP, STMND1,
FAM227A, MYT1L, AP006285.1, AP006285.2, PPP5D1P, ZNF793, RP11-169L17.3, TMEM145, F2RL3, PDE4C, HCAR1, PTGES3L, IL12RB1, C2orf81, BEND2, YWHAQP5, AC156455.2, KLB, IYD, NMNAT1, RASGRP3, PDZD7, ZNF169, WDR31, KCNK3,
SULT2A1, RP11-124D2.7, TTC16, RP11-346I3.2, CFAP97D1, KCNG4, CTCFL, SCN3B, ZNF665, PDCD6IPP2, A1BG, BCL2L15, KIF6, TMEM105, FFAR4, GALR1, PRR19, OR51E2, RP11-111M22.2, RPS6P20, USHBP1, CHST6, SLC28A2, DFFB, PLEKHD1,
CDC20B, SLC36A2, CATSPERB, TERB1, ZNF785, MPLKIP, C2orf92, CCDC198, KIR3DX1, RHBG, LINC03042, VENTXP4, RP11-58E21.1, BNIP3P28, RP5-1000K24.2, DIRAS2, SMIM31, SLC11A1, SPACA6, RP11-229P13.2, CLNK, KCTD19, MOBP, WDR97, CFAP74,
AC073065.3, PTCHD1, MSANTD1, PKD1L2, OLA1P3, SLC13A5, FBXL18, ANKRD62, MTFMT, CYP3A43, RP11-44F14.1, NUGGC, RBM22P2, LRRC74B, HMGB1P39, ZNF774, RP11-339B9.1, SRARP, GEMIN6, RP11-270M14.1, ZNF844, GTF2IRD2, AC111200.2, PLA2G2C, ZIM3,
VSIG1, ABCC6, DAND5, ZNF396, PABIR3, RP11-77H9.1, SSTR2, ELOCP33, CABP4, ZNF835, SPMIP5, CAPS, IZUMO1, LY9, PRAM1, ZNF283, SLC19A4P, WNT9B, RP11-566K19.12, KCNA7, SLC52A1, ST18, CATIP, AARD, CRX,
FAM153CP, AGBL4, PNLIPRP1, RP11-583F2.1, ACTG1P9, POLN, TLCD3B, SLC35E3, TMEM78, RPLP0P2, LGSN, ZNF766, CDH17, P2RX5-TAX1BP3, CMB9-22P13.1, RP11-15G8.1, SPIRE2, HAP1, ZNF843, MYCBPAP, FAM221A, AGXT, CTB-134H23.3, RP11-153I24.5, AC009967.3,
ATP6V0D2, HMGB1P8, DNAJC5B, FCRL2, GPR82, C8orf34, RP11-624J6.2, EYS, MDS2, MTCO1P25, CFAP92, C5AR1, GP2, PDE6A, RP11-153M7.3, RP11-809N15.3, DRC8, MCF2L2, DHODH, ZNF619, FRMPD3, RP11-551L14.4, RP1-217P22.2, LILRB1, SV2C,
ZNF620, RP11-1016B18.1, ZNF829, CYP17A1, DGKB, GRM6, SLC14A2, SLIRP-OT1, ZBTB8A, LRRC57, SLC19A3, TMEM236, RPL29P25, RP11-231P20.2, CHRNA7, RP11-1348G14.1, RP11-52B19.10, SYT5, HINFP, AC074019.2, CHRNB4, METTL2B, ZNF726, RP11-347C12.3, CTC-539A10.7,
SLC60A2, ADAM29, MSH5, LRTOMT, LILRA2, TMPRSS11BNL, RP11-44D5.1, OLA1P2, COL28A1, AC005176.2, AMD1P4, LAIR1, SIGLEC8, NWD1, GYG2P1, C1orf167, DRAXIN, FBXW10, CEP76, GLIPR1L2, ACOXL, SLC27A5, LRRD1, KRTAP9-6, CLEC3A,
HSD17B13, VENTX, ZIK1P1, CCNB3P1, CRYBB2P1, PCDHGA8, CASP16P, PRR27, NKAP, ABCB9, NOS2P3, SLC25A16, CPAMD8, ZNF716, POU5F1B, SEPTIN14, PRND, WFDC8, RP5-1198O20.5, SLAMF6, ARL11, TMEM130, CACNG8, NMUR1, RP11-804M7.1

Transcription factor: ZNF674 (zinc finger protein 674)
